Organism: Homo sapiens
Source: Enrichr library GWAS Catalog 2025
Set type: genes mapped to variants associated with a trait
Resource: https://www.ebi.ac.uk/gwas

Genes (9):
ADGRL3 ANKS1B CDKN3 CHST8 CLDN1 DRD2 GPR137B IL1A ITSN2

Set: RESPONSE TO ANTIPSYCHOTIC TREATMENT IN SCHIZOPHRENIA (WORKING MEMORY)
